# GOBP_INTERFERON_BETA_PRODUCTION

Organism: Mus musculus
Source: MSigDB 2026.2.Mm, GO biological process

interferon-beta production

Members (72):
- Nmi (N-myc (and STAT) interactor)
- Mavs (mitochondrial antiviral signaling protein)
- Pbld2 (phenazine biosynthesis-like protein domain containing 2)
- Traip (TRAF-interacting protein)
- Ptprs (protein tyrosine phosphatase receptor type S)
- Rel (Rel proto-oncogene, NFKB subunit)
- Isg15 (ISG15 ubiquitin-like modifier)
- Sting1 (stimulator of interferon response cGAMP interactor 1)
- Oas1a (2'-5' oligoadenylate synthetase 1A)
- Trim38 (tripartite motif-containing 38)
- Traf3ip3 (TRAF3 interacting protein 3)
- Oas1f (2'-5' oligoadenylate synthetase 1F)
- Tlr3 (toll-like receptor 3)
- Zbtb20 (zinc finger and BTB domain containing 20)
- Oas1e (2'-5' oligoadenylate synthetase 1E)
- Trim65 (tripartite motif-containing 65)
- Trim56 (tripartite motif-containing 56)
- Traf3ip1
- Rnf135 (ring finger protein 135)
- Arrdc4 (arrestin domain containing 4)
- Polr3d (polymerase (RNA) III (DNA directed) polypeptide D)
- Irf7 (interferon regulatory factor 7)
- Hmgb2 (high mobility group box 2)
- Relb (Relb proto-oncogene, NFKB subunit)
- Hsp90aa1 (heat shock protein 90, alpha (cytosolic), class A member 1)
- Tlr4 (toll-like receptor 4)
- Crebbp (CREB binding protein)
- Tradd (TNFRSF1A-associated via death domain)
- Irf3 (interferon regulatory factor 3)
- Riok3 (RIO kinase 3)
- Ptpn22 (protein tyrosine phosphatase, non-receptor type 22 (lymphoid))
- Polr3f (polymerase (RNA) III (DNA directed) polypeptide F)
- Oas1d (2'-5' oligoadenylate synthetase 1D)
- Polr3c (polymerase (RNA) III (DNA directed) polypeptide C)
- Sirpa (signal-regulatory protein alpha)
- Zc3hav1 (zinc finger CCCH type, antiviral 1)
- Polr3b (polymerase (RNA) III (DNA directed) polypeptide B)
- Oas3 (2'-5' oligoadenylate synthetase 3)
- Hmgb1 (high mobility group box 1)
- Tlr7 (toll-like receptor 7)
- Polr3a (polymerase (RNA) III (DNA directed) polypeptide A)
- Ddx3x (DEAD box helicase 3, X-linked)
- Dhx35 (DEAH-box helicase 35)
- Ptpn11 (protein tyrosine phosphatase, non-receptor type 11)
- Irf1 (interferon regulatory factor 1)
- Rigi (RNA sensor RIG-I)
- Yy1 (YY1 transcription factor)
- Tlr2 (toll-like receptor 2)
- Morc3 (microrchidia 3)
- Tirap (toll-interleukin 1 receptor (TIR) domain-containing adaptor protein)
- Nlrx1 (NLR family member X1)
- Ticam1 (TIR domain containing adaptor molecule 1)
- Traf3 (TNF receptor-associated factor 3)
- Rnf216 (ring finger protein 216)
- Dhx9 (DExH-box helicase 9)
- Pycard (PYD and CARD domain containing)
- Tlr9 (toll-like receptor 9)
- Oas2 (2'-5' oligoadenylate synthetase 2)
- Tbk1 (TANK-binding kinase 1)
- Tomm70a (translocase of outer mitochondrial membrane 70A)
- Ppm1b (protein phosphatase 1B, magnesium dependent, beta isoform)
- Cactin (cactin, spliceosome C complex subunit)
- Irf5 (interferon regulatory factor 5)
- Ifih1 (interferon induced with helicase C domain 1)
- Ifnar1 (interferon (alpha and beta) receptor 1)
- Oas1h (2'-5' oligoadenylate synthetase 1H)
- Pbld1 (phenazine biosynthesis-like protein domain containing 1)
- Polr3g (polymerase (RNA) III (DNA directed) polypeptide G)
- Atg9a (autophagy related 9A)
- Tlr8 (toll-like receptor 8)
- Nlrc3 (NLR family, CARD domain containing 3)
- Oas1c (2'-5' oligoadenylate synthetase 1C)

Exact source: GO:0032608
